Organism: Schizosaccharomyces pombe
Source: Gene Ontology annotations
Aspect: molecular function
Evidence codes: IBA biological aspect of ancestor; IEA electronic annotation

Genes annotated directly (3):
- usp101 (U1 snRNP-associated protein Usp101): enables, IEA; IBA
- usp102 (U1 snRNP-associated protein Usp102): enables, IBA
- usp103 (U1 snRNP-associated protein Usp103): enables, IEA

GO term: U1 snRNA binding
Binding to a U1 small nuclear RNA (U1 snRNA).
Identifier: GO:0030619
Parent terms: is a snRNA binding
